cellular response to manganese ion (GO:0071287)
Mus musculus, miEAA, GO Annotations indirect mature

microRNAs (1):
mmu-miR-205-5p
